Transcription factor: ZNF619 (zinc finger protein 619)
Species: Homo sapiens
Database: ChEA3 tissue library, prostate
Content: genes co-expressed with the factor in samples of this tissue

Co-expressed genes (300):
GPLD1, HCAR1, DRC8, ABRAXAS1, C2orf81, CTD-2554C21.2, PRDM5, CFAP221, NANOG, LRRC74B, TRIM73, SANBR, EFCAB6, ZC3H12D, LRRC2, ZNF660, CCDC30, GIPR, ZFP42, ADH4, ITK, ZNF713, CTCFL, PRDM7, SLC7A14,
AP4S1, HECW2, IL12RB1, IGFL4, USHBP1, SCRG1, C3orf62, SPATA17, POLN, TTC34, SLC1A6, OPRM1, RABGAP1L, ELMOD3, SLFN12L, HYCC2, WHAMMP2, PXYLP1, OLA1P3, ZNF383, ZBTB8B, PPP5D1P, NIBAN3, RP11-111M22.2, RP11-646I6.3,
TSPAN10, RFTN2, CCR4, ASPA, ZNF283, AC000367.1, GPALPP1, ATP6V0A2, RP11-568K15.1, SPEF2, MYO15A, POU5F2, UBXN2A, ZNF250, SPATA6L, KLHL6, C5AR2, TAMM41, AGO3, ARHGAP15, TMC2, KIF6, CXCR6, SHE, GRM6,
CCL28, ZNF333, PDE6A, LCN15, GPR155, TESPA1, IRAK1BP1, TYW5, AP3B2, NUGGC, TEX35, CHP2, ZNF555, ZFP14, ACOXL, SAG, CTD-2311M21.2, ZNF611, FRRS1L, FOXL2NB, ZNF347, SLC13A4, RP11-229P13.2, SCN3B, CTC-281F24.3,
RP11-74M13.4, CDH6, CARD8, ZNF8, MEFV, ABCA9, FBXL2, FAM227A, AMN1, SLC4A8, RNF115, CASP10, GALR1, ATAD2B, RPS6KA5, WHAMMP3, CTD-2245F17.3, RP11-455G16.1, KIR3DX1, SLC4A5, GABPB2, CACNB4, TPH2, KLF8, TBCK,
CCDC66, TMEM106A, ZNF101, RPH3A, CHST6, TMEM213, TMEM236, RP11-454F8.2, C12orf60, ALPK1, CROCCP3, ZNF225, PCDHA4, ABCA6, FAM47E, ZNF835, ARMC9, MCF2L2, RGR, AL023806.1, GTF2IP7, ZNF200, NEK10, HINFP, SFXN5,
TCEANC2, ALG11, CA5A, IQCF3, RP5-1000K24.2, ALG14, ZNF793, PDZD7, FBXW12, TMEM266, MITD1, ZNF506, NME6, ANKRD44, PLA2G4C, ZNF670-ZNF695, AC007326.1, TEX9, CYP27C1, CAPS2, TAF8, CHST12, ACVR2B, RP11-286N22.8, ZNF667,
TRAPPC12, TVP23A, POC1B, CACNG8, TCF23, SLC14A2, IDO2, KIAA2012, ADGRE2, AC156455.2, CORIN, CRX, RP11-484L7.1, RP11-307A17.2, ANKMY1, TAC4, ARL10, RP5-1063M23.3, SLC19A3, RHD, GLIPR1L2, THADA, ZNF774, HEMK1, RP11-551L14.4,
CATSPERG, ZNF527, C2orf92, CARF, ZBTB8A, MBD5, MYCBPAP, P2RX4, LIN28A, DPY19L2P2, ZNF234, TRABD2A, ZNF19, TIPE1, ACKR2, C12orf76, TCAF2, MACROD2, GADL1, DNAJC18, PLCD4, FBXL20, ATCAY, ATG10, HTRA4,
NPFFR1, SHC4, KCNC4, SCN1A, ZNF169, NBPF9, KCNA7, CEP68, RNF125, DNAH7, CFAP97D1, CCDC148, SZT2, WTIP, LRCH3, NXNL2, SLC11A1, CD84, DYNC2LI1, MLANA, C4BPB, CHRM5, ADCY2, RDH16, HUNK,
PTCHD1, MDM4, EFCAB5, ZNF665, CSF2RA, PLEKHM3, EPPIN, PARP8, ZNF321P, TRMT9B, MSANTD1, YWHAQP5, C8orf34, DELEC1, FCRL5, LAX1, LTO1, RASGRP3, IZUMO1, GOLGA2P5, AP002962.1, ZNF891, OR7D2, CACNA1A, ZNF382,
TOGARAM2, ASB18, TSLIG3C, POGZ, FMO5, C4orf36, PGBD4, PTPN7, TRIM72, PLA2R1, QTMAN, RP11-169L17.3, AKAP19, LRMDA, CPN2, P2RX5-TAX1BP3, ZNF843, USP49, CDC20B, ZNF445, HELB, ZSCAN5A, ZNF124, CC2D2A, ELMO1
